Organism: Dictyostelium discoideum
Source: Gene Ontology annotations
Aspect: molecular function
Evidence codes: IBA biological aspect of ancestor; IEA electronic annotation

Genes annotated directly (1):
- gtr3 (hypothetical protein): enables, IEA; IBA

Genes annotated directly: enables, IEA (36):
- pARTf (WWE domain-containing protein)
- pigA (GlcNAc transferase)
- smp3 (hypothetical protein)
- fut7 (hypothetical protein)
- gnt9 (GlcNAc transferase)
- adprt4 (BRCT domain-containing protein)
- gnt11 (GlcNAc transferase)
- DDB_G0289141 (BRCT domain-containing protein)
- adprt3 (NAD+ ADP-ribosyltransferase)
- fut3 (hypothetical protein)
- gtr1 (hypothetical protein)
- alg11 (hypothetical protein)
- pigB (dolichyl-phosphate-mannose alpha-1,6-mannosyltransferase)
- adprt1B (NAD+ ADP-ribosyltransferase)
- fut2 (hypothetical protein)
- alg2 (hypothetical protein)
- alg12 (dolichyl-phosphate-mannose alpha-1,6-mannosyltransferase)
- DDB_G0288069 (hypothetical protein)
- gnt10 (GlcNAc transferase)
- pgtC (hypothetical protein)
- fut4 (hypothetical protein)
- gtr2 (alpha amylase domain-containing protein)
- fut9 (hypothetical protein)
- DDB_G0286613 (14-3-3 family protein)
- alg9 (dolichyl-phosphate-mannose alpha-1,2-mannosyltransferase)
- fut6 (hypothetical protein)
- alg1 (hypothetical protein)
- pARTg (Appr-1-p processing domain-containing protein)
- adprt1A (NAD+ ADP-ribosyltransferase)
- adprt2 (NAD+ ADP-ribosyltransferase)
- fut11 (LamG-like jellyroll fold domain-containing protein)
- pgtD (GPS domain-containing protein)
- pgtB (hypothetical protein)
- fut10 (hypothetical protein)
- fut5 (hypothetical protein)
- fut1 (hypothetical protein)

Genes annotated directly: enables, IBA (4):
- gnt8 (hypothetical protein)
- gnt5 (hypothetical protein)
- gnt7 (hypothetical protein)
- gnt6 (hypothetical protein)

Further genes annotated to more specific terms (61):
DDB_G0268928, DDB_G0280891, DDB_G0286079, DDB_G0286701, spyA, hprT, DDB_G0278473, aprt, ugt2, agtA, alg8, gnt13, gnt15, alg6, DDB_G0287985, DDB_G0275853, DDB_G0293170, glpD, tpsA, uprt, ugt1, glgB, ost3, DDB_G0270282, alg10,
dgtB, stt3, gnt12, DDB_G0274745, pgtA, qprt, pyr56, DDB_G0278045, DDB_G0268184, pigC, pigM, gnt1, ugt52, DDB_G0275613, fut8, gnt4, gnt2, glpV, alg3, gnt3, ggtA, DDB_G0284259, dcsA, udpB, purF,
DDB_G0284015, DDB_G0279825, glcS, tpsB, DDB_G0287911, dgtA, qtrt1, ugt3, agl, udpA, gnt14

GO term: glycosyltransferase activity
Catalysis of the transfer of a glycosyl group from one compound (donor) to another (acceptor).
Identifier: GO:0016757
Synonyms: transferase activity, transferring glycosyl groups; transglycosidase activity; transglycosylase activity
Parent terms: is a transferase activity
Child terms with annotated genes: UDP-glycosyltransferase activity (31); hexosyltransferase activity (68); pentosyltransferase activity (33)
